LINC00237
Homo sapiens, Enrichr library lncHUB lncRNA Co-Expression

Set type: genes whose expression correlates most with the named gene across public RNA-seq samples
Resource: https://amp.pharm.mssm.edu/lnchub/

Genes (100):
SMOC1 PCDHGB3 PCDHGB1 LRRTM2 GDAP1L1 CLASP2 GPR173 CDH10 PCDHGB5 APBA2 OLIG2 CRB1 SMIM18 CADM2 FAM181B BAALC ADGRL3 RFTN2 PCDHGA9 SYT11 SCD5 GRIK4 GRID2 CDH20 PCDHGB7
NLGN2 DSCAM LINGO1 SNTG1 GRIA4 APC2 LHFPL3 PCDHGA4 CRMP1 CSPG5 DSCAML1 SLAIN1 PHYHIPL ZDHHC22 CACNG7 SHD PCDHGA7 PCDHGB6 GPM6A TNR GRIA3 PCDHGB4 PCDHGA3 NLGN3 GRIK2
PCDHGB2 PCDHGC5 PCDHGA11 RND2 FXYD6 CMTM5 KIZ GALNT13 TCF12 DNER ATAT1 PCDHGA5 MTSS2 MAP2 ASIC4 SOX8 NIM1K KLRC3 OLIG1 DNAJC18 SHISA7 PCDHGA6 MIR9-1HG RAP2A NCAM1
DISP3 ADAM22 PCDHGC3 ZCCHC24 C2orf80 PCDHGA2 GAREM2 RASSF2 PCDHGA12 ATCAY BCAN TRIM9 NOVA1 PCDHGA8 DLL3 RTP5 PCDHGA10 PCDHGC4 LHFPL4 PLPPR1 PCDHGA1 NRXN2 LRRTM3 ASIC1 MEGF11
